# Arteriolar hyalinosis

Organism: Homo sapiens
Source: DisGeNET, all sources
Class: Acquired Abnormality

Score below 0.1, mostly text-mined (7):
CABIN1 NT5C1A CST3 CYP3A5 MPV17 KL RAPGEF5

UMLS: C0442833
